# SW1990

Organism: Homo sapiens
Source: Harmonizome dataset COSMIC Cell Line Gene Mutation Profiles
Set type: cell line
Association: gene-cell line associations by mutation of gene in cell line
Measurement: gene mutation by data aggregation

Genes (275):
ABCA13, ABCB11, ABCC10, ABI3BP, ACBD5, ACSM2B, ADAM19, ADAMTS3, AFDN, AFG2B, AGAP1, AGK, ALG10, ALPG, ANKRD36, ANKRD6, AP5M1, APC, APOB, ARFGEF1, ARHGAP24, ARID1A, AS3MT, ASPSCR1, ATM,
ATP2C2, BLTP2, BPTF, BTN3A3, C8B, CACNA1C, CACNA2D2, CATSPERG, CCDC141, CCDC146, CCDC40, CCDC6, CCNE2, CCNP, CCZ1, CD247, CDC42BPG, CDC5L, CDH5, CDK20, CDKAL1, CEP350, CHRM4, CHRNA7, CHTF18,
CILP, CLDN18, CNGA2, CNTN3, COL4A2, COLGALT1, COX19, CPO, CTSA, CYLC1, DAGLB, DDX3X, DDX5, DGKI, DIO3, DMXL2, DNAJB12, DND1, DOCK5, DST, DUSP5, EBF2, EME2, EMILIN1, EML5,
ERCC2, FADS1, FAM135A, FAM47B, FAM91A1, FCER2, FCRLA, FGFBP2, FLCN, FLNB, FMN2, FN3K, FOLR3, FOSB, FRAS1, FREM1, FREM3, FRG1BP, GDPD4, GK2, GLB1L, GLB1L3, GLI3, GPKOW, GPRIN3,
GREB1, GSAP, GSTM2, GTF3C2, GTPBP3, H4C11, HAO1, HASPIN, HCLS1, HHAT, HIVEP3, HLA-B, HLA-C, HSPA12B, ICE1, IFT43, IL36A, ILKAP, ISG20L2, ITGA4, ITIH5, ITPR2, JAK2, JAK3, KAT5,
KCMF1, KCNJ4, KCNJ5, KIAA1671, KLHDC4, KLHL30, KMT2E, KRAS, KRTAP4-6, LAMB3, LARGE1, LENG8, LGALS4, LIPM, LTB4R2, MAP2, MAP3K1, MAST1, MBD5, MDGA2, MDN1, MED25, MGAM, MGAT5, MMGT1,
MORC4, MROH2A, MUC16, MUC5AC, MUC5B, MUC6, MYCBP2, MYLK, MYO5A, MYPOP, NADK, NALCN, NCAM1, NEB, NECTIN3, NIPBL, NR1I2, OBSCN, OLFM3, OR14A2, OR4C12, OR4N2, OR4X2, OR52N2, OR6K6,
OSBP2, PANK4, PCDHA12, PCDHGA1, PCDHGA5, PCSK2, PDE1C, PDE6B, PDZD2, PEAK1, PLEC, POLG2, POLR1F, POM121, PPARA, PRKD1, PRMT6, PROX2, PRR23C, PTPRU, RAB34, RABEP2, RAVER1, RBAK, RBBP6,
RBFA, RBM17, REV1, RGS12, RIMS1, RIN2, RNF207, ROBO4, RPGRIP1L, RPS6KA5, RUBCNL, SANBR, SDR16C5, SERTAD2, SHARPIN, SLC12A1, SLC2A10, SLC35D4, SLC4A10, SLC8A3, SMC5, SOX9, SPAG6, SPDEF, SPG11,
SPTB, SPTBN5, STK11IP, STX4, STYXL1, SUMO2, SYNJ2BP, TAF1D, TAS1R3, TAT, TENM2, TENM4, TG, TGM6, THRAP3, TIAM1, TIMD4, TLR1, TM9SF1, TMEM97, TNIP3, TP53, TRIM8, TRIP10, TRMT9B,
TRPM8, TTN, TULP4, USH2A, USP16, USP24, VPS13A, WDTC1, WNK4, WNT2B, YBX1, ZAP70, ZCCHC13, ZGLP1, ZNF236, ZNF385D, ZNF426, ZNF430, ZNF521, ZNF530, ZNF628, ZNF716, ZNF749, ZNF831, ZNF845
